BUB1 (BUB1 mitotic checkpoint serine/threonine kinase)
Homo sapiens, PTMsigDB

Category: kinase substrate sites from in vitro kinase-to-phosphosite screens

Substrates and sites (10):
- BUB1 (BUB1 mitotic checkpoint serine/threonine kinase): S525; S307; S331; S194; S655; T306; T634
- EAPP (E2F associated phosphoprotein): S109
- EIF5A (eukaryotic translation initiation factor 5A): S23; T9; T17
- HNRNPM (heterogeneous nuclear ribonucleoprotein M): S594; S598
- RANBP3 (RAN binding protein 3): T295
- RPL12 (ribosomal protein L12): T128
- RPS16 (ribosomal protein S16): T118
- RPS2 (ribosomal protein S2): S281; T285
- TMPO (thymopoietin): S167
- TUFM (Tu translation elongation factor, mitochondrial): T430; T433
